protein-arginine deiminase activity (GO:0004668)
Homo sapiens, miEAA, GO Annotations indirect mature

microRNAs (65):
hsa-miR-1275, hsa-miR-1296-3p, hsa-miR-145-5p, hsa-miR-194-3p, hsa-miR-204-5p, hsa-miR-211-5p, hsa-miR-2467-3p, hsa-miR-3120-5p, hsa-miR-3128, hsa-miR-3158-5p, hsa-miR-3190-5p, hsa-miR-335-5p, hsa-miR-365a-3p, hsa-miR-365b-3p, hsa-miR-3667-3p, hsa-miR-3675-3p, hsa-miR-3678-3p, hsa-miR-3926, hsa-miR-3929, hsa-miR-4271, hsa-miR-4418, hsa-miR-4447, hsa-miR-4472, hsa-miR-4478, hsa-miR-4525,
hsa-miR-4640-5p, hsa-miR-4643, hsa-miR-4665-5p, hsa-miR-4713-5p, hsa-miR-4723-5p, hsa-miR-4725-3p, hsa-miR-4726-5p, hsa-miR-4728-5p, hsa-miR-4738-3p, hsa-miR-4755-5p, hsa-miR-4786-5p, hsa-miR-5006-3p, hsa-miR-5010-5p, hsa-miR-5088-3p, hsa-miR-509-3-5p, hsa-miR-509-5p, hsa-miR-548s, hsa-miR-5580-5p, hsa-miR-5698, hsa-miR-6077, hsa-miR-623, hsa-miR-625-5p, hsa-miR-629-3p, hsa-miR-6508-3p, hsa-miR-6734-3p,
hsa-miR-6755-5p, hsa-miR-6765-3p, hsa-miR-6780b-5p, hsa-miR-6795-3p, hsa-miR-6801-5p, hsa-miR-6826-3p, hsa-miR-6849-3p, hsa-miR-6867-3p, hsa-miR-6870-5p, hsa-miR-6887-3p, hsa-miR-6888-3p, hsa-miR-7111-5p, hsa-miR-7851-3p, hsa-miR-8485, hsa-miR-939-3p
